# decreased megakaryocyte cell number

Organism: Mus musculus (genes given as human orthologs)
Source: Harmonizome dataset MPO Gene-Phenotype Associations
Set type: phenotype
Association: gene-phenotype associations from phenotyping studies of knockout mice
Measurement: association by various assays depending on phenotype

reduced number of giant cells 50 to 100 micron in diameter, with a greatly lobulated nucleus, found in the bone marrow; mature blood platelets are released from its cytoplasm (Mammalian Phenotype Ontology, MP_0008255)

Genes (15):
MPL THPO MEIS1 IL6ST MED1 FOXP3 IKBKG TTC7A CDK6 FUT7 ZFPM1 FLI1 JAK1 OSMR CBFB

Link: http://www.informatics.jax.org/searches/Phat.cgi?id=MP:0008255
